GO term: catalytic activity
Species: Drosophila melanogaster
Database: Gene Ontology annotations
Description: Catalysis of a biochemical reaction at physiological temperatures. In biologically catalyzed reactions, the reactants are known as substrates, and the catalysts are naturally occurring macromolecular substances known as enzymes. Enzymes possess specific binding sites for substrates, and are usually composed wholly or largely of protein, but RNA that has catalytic activity (ribozyme) is often also regarded as enzymatic.
Identifier: GO:0003824
Synonyms: enzyme activity
Parent terms: is a molecular_function
Child terms with annotated genes: cyclase activity (27); oxidoreductase activity (594); transferase activity (1283); hydrolase activity (1631); lyase activity (143); isomerase activity (257); ligase activity (173); demethylase activity (14); peptidoglycan muralytic activity (23); catalytic activity, acting on a protein (1348); catalytic activity, acting on a nucleic acid (415); deacylase activity (43); non-ribosomal peptide synthetase activity (2)
Aspect: molecular function
Further genes annotated only to more specific terms: 3658
Evidence codes: IEA electronic annotation; IKR key residues

Genes annotated directly: enables, IEA (181):
Adsl, AGBE, Agps, agt, Amacr, Amy-d, Amy-p, Amyrel, angel, Aptx, Argk1, Argk2, Argl, ATPCL, Bcat, betaggt-I, CG10748, CG10749, CG10877, CG11251, CG11474, CG11475, CG12065, CG13334, CG15362,
CG16758, CG16965, CG17224, CG1750, CG18128, CG2921, CG30062, CG3008, CG30274, CG31115, CG31759, CG34015, CG3788, CG4161, CG43345, CG4546, CG4752, CG5068, CG5235, CG5793, CG6028, CG6330, CG6345, CG6550, CG6984,
CG7059, CG7798, CG8492, CG8665, CG8778, Chd1, CHKov1, cu, D2hgdh, Echs1, Elp3, enok, Faa, Fen1, Flad1, Flad2, Fntb, Fum1, Fum2, Fum3, Fum4, GatA, GatB, Gclc, Gen,
gfzf, Got2, Grx1, Grx1t, Gs1, Gs2, GstD1, GstD10, GstD11, GstD2, GstD3, GstD4, GstD5, GstD6, GstD7, GstD8, GstD9, GstE1, GstE10, GstE11, GstE12, GstE13, GstE14, GstE2, GstE3,
GstE4, GstE5, GstE6, GstE7, GstE8, GstE9, GstZ1, GstZ2, Hacl, HDAC6, HINT1, Hmgcl, Idi, ifc, Jheh1, Jheh2, Jheh3, kz, Las, Ldh, LysB, mal, Marc, Mdh1, Mdh2,
mei-W68, Mocs1, mRNA-cap, Mtap, Mtpalpha, mus201, ncd, NitFhit, Nmdmc, Nmnat, nSMase, Nthl1, Odc1, Odc2, Ogg1, olf413, P5CS, Pal1, PCB, Pcyt1, Pcyt2, pdgy, Pect, Pfrx, Pglym78,
Pglym87, PGS1, Phm, Pld, Pld3, Ppat-Dpck, Ppcdc, Ppcs, pug, puml, RabGGTb, ras, RIOK1, RIOK2, Rrp1, Rtc1, Rtca, Scsalpha1, Scsalpha2, ScsbetaA, ScsbetaG, sfl, Sms, SpdS, Su(P),
Tat, Tbh, Tcs5, tos, Tps1, twin

Shown not to apply (1):
Adgf-E
